# Radial glial cell, Brain, Glioblastoma

Organism: Homo sapiens
Source: CellMarker 2.0
Tissue: Brain
Condition: Glioblastoma

Marker genes (1):
- HOPX (HOP homeobox): experiment (PMID 31327527)

Cell Ontology: CL:0000681
Papers: An Integrative Model of Cellular States, Plasticity, and Genetics for Glioblastoma. Cell 2019 (PMID 31327527)
